Gene list: Tyrosine-protein kinase, active site
Species: Homo sapiens
Database: Harmonizome dataset InterPro Predicted Protein Domain Annotations
Link: https://www.ebi.ac.uk/interpro/entry/IPR008266
Set type: protein domain
Association: protein-protein domain associations by sequence similarity to domain signatures
Measurement: association by computational motif search

Genes (95):
- ABL1 (ABL proto-oncogene 1, non-receptor tyrosine kinase)
- ABL2 (ABL proto-oncogene 2, non-receptor tyrosine kinase)
- ALK (ALK receptor tyrosine kinase)
- AXL (AXL receptor tyrosine kinase)
- BMX (BMX non-receptor tyrosine kinase)
- BTK (Bruton tyrosine kinase)
- CSF1R (colony stimulating factor 1 receptor)
- CSK (C-terminal Src kinase)
- DDR1 (discoidin domain receptor tyrosine kinase 1)
- DDR2 (discoidin domain receptor tyrosine kinase 2)
- EGFR (epidermal growth factor receptor)
- EPHA1 (EPH receptor A1)
- EPHA2 (EPH receptor A2)
- EPHA3 (EPH receptor A3)
- EPHA4 (EPH receptor A4)
- EPHA5 (EPH receptor A5)
- EPHA6 (EPH receptor A6)
- EPHA7 (EPH receptor A7)
- EPHA8 (EPH receptor A8)
- EPHB1 (EPH receptor B1)
- EPHB2 (EPH receptor B2)
- EPHB3 (EPH receptor B3)
- EPHB4 (EPH receptor B4)
- ERBB2 (erb-b2 receptor tyrosine kinase 2)
- ERBB4 (erb-b2 receptor tyrosine kinase 4)
- FER (FER tyrosine kinase)
- FES (FES proto-oncogene, tyrosine kinase)
- FGFR1 (fibroblast growth factor receptor 1)
- FGFR2 (fibroblast growth factor receptor 2)
- FGFR3 (fibroblast growth factor receptor 3)
- FGFR4 (fibroblast growth factor receptor 4)
- FGR (FGR proto-oncogene, Src family tyrosine kinase)
- FLT1 (fms related receptor tyrosine kinase 1)
- FLT3 (fms related receptor tyrosine kinase 3)
- FLT4 (fms related receptor tyrosine kinase 4)
- FRK (fyn related Src family tyrosine kinase)
- FYN (FYN proto-oncogene, Src family tyrosine kinase)
- HCK (HCK proto-oncogene, Src family tyrosine kinase)
- IGF1R (insulin like growth factor 1 receptor)
- INSR (insulin receptor)
- INSRR (insulin receptor related receptor)
- ITK (IL2 inducible T cell kinase)
- JAK1 (Janus kinase 1)
- JAK2 (Janus kinase 2)
- JAK3 (Janus kinase 3)
- KDR (kinase insert domain receptor)
- KIT (KIT proto-oncogene, receptor tyrosine kinase)
- LCK (LCK proto-oncogene, Src family tyrosine kinase)
- LMTK1 (lemur tail kinase 1)
- LMTK2 (lemur tail kinase 2)
- LMTK3 (lemur tail kinase 3)
- LTK (leukocyte receptor tyrosine kinase)
- LYN (LYN proto-oncogene, Src family tyrosine kinase)
- MATK (megakaryocyte-associated tyrosine kinase)
- MERTK (MER proto-oncogene, tyrosine kinase)
- MET (MET proto-oncogene, receptor tyrosine kinase)
- MST1R (macrophage stimulating 1 receptor)
- MUSK (muscle associated receptor tyrosine kinase)
- NEK10 (NIMA related kinase 10)
- NTRK1 (neurotrophic receptor tyrosine kinase 1)
- NTRK2 (neurotrophic receptor tyrosine kinase 2)
- NTRK3 (neurotrophic receptor tyrosine kinase 3)
- OBSCN (obscurin, cytoskeletal calmodulin and titin-interacting RhoGEF)
- PDGFRA (platelet derived growth factor receptor alpha)
- PDGFRB (platelet derived growth factor receptor beta)
- PEAK1 (pseudopodium enriched atypical kinase 1)
- PLK4 (polo like kinase 4)
- PRAG1 (PEAK1 related, kinase-activating pseudokinase 1)
- PTK2 (protein tyrosine kinase 2)
- PTK2B (protein tyrosine kinase 2 beta)
- PTK6 (protein tyrosine kinase 6)
- PTK7 (protein tyrosine kinase 7 (inactive))
- RET (ret proto-oncogene)
- ROR1 (ROR family WNT receptor 1)
- ROR2 (ROR family WNT receptor 2)
- ROS1 (ROS proto-oncogene 1, receptor tyrosine kinase)
- RYK (receptor like tyrosine kinase)
- SRC (SRC proto-oncogene, non-receptor tyrosine kinase)
- SRMS (src-related kinase lacking C-terminal regulatory tyrosine and N-terminal myristylation sites)
- STYK1 (STY kinase 1)
- SYK (spleen associated tyrosine kinase)
- TEC (tec protein tyrosine kinase)
- TEK (TEK receptor tyrosine kinase)
- TESK1 (testis associated actin remodelling kinase 1)
- TESK2 (testis associated actin remodelling kinase 2)
- TIE1 (tyrosine kinase with immunoglobulin like and EGF like domains 1)
- TNK1 (tyrosine kinase non receptor 1)
- TNK2 (tyrosine kinase non receptor 2)
- TP53RK (TP53 regulating kinase)
- TTN (titin)
- TXK (TXK tyrosine kinase)
- TYK2 (tyrosine kinase 2)
- TYRO3 (TYRO3 protein tyrosine kinase)
- YES1 (YES proto-oncogene 1, Src family tyrosine kinase)
- ZAP70 (zeta chain of T cell receptor associated protein kinase 70)
